Organism: Homo sapiens
Source: Rat Genome Database disease ontology annotations
Evidence codes: IAGP association of genotype and phenotype; ISS sequence or structural similarity

Genes annotated directly (10):
- COL11A2 (collagen type XI alpha 2 chain): IAGP from ClinVar PMID:24033266; ISS from MouseDO
- COL9A2 (collagen type IX alpha 2 chain): IAGP from ClinVar PMID:21671392; IAGP from ClinVar PMID:25741868; IAGP from ClinVar PMID:28492532
- LRP2 (LDL receptor related protein 2): IAGP from ClinVar
- COL9A1 (collagen type IX alpha 1 chain): IAGP from ClinVar PMID:25741868
- LOXHD1 (lipoxygenase homology PLAT domains 1): IAGP from ClinVar PMID:28492532
- BMP4 (bone morphogenetic protein 4): IAGP from ClinVar
- COL11A1 (collagen type XI alpha 1 chain): IAGP from ClinVar; IAGP from ClinVar PMID:10486316; IAGP from ClinVar PMID:16199547; 3 more
- COL9A3 (collagen type IX alpha 3 chain): IAGP from ClinVar; IAGP from ClinVar PMID:24273071; IAGP from ClinVar PMID:25741868; 1 more
- ALMS1 (ALMS1 centrosome and basal body associated protein): IAGP from ClinVar PMID:17594715
- COL2A1 (collagen type II alpha 1 chain): IAGP from ClinVar; IAGP from ClinVar PMID:10486316; IAGP from ClinVar PMID:10982970; 11 more

Further genes annotated to more specific terms (1):
- COL1A1 (collagen type I alpha 1 chain)

Disease: Stickler syndrome
A syndrome that is characterized by a distinctive facial appearance, eye abnormalities, hearing loss, and joint problems.
Identifier: DOID:0080046
Parent terms: is a syndrome; is a connective tissue disease
Child terms with annotated genes: Stickler syndrome 2 (2); Stickler syndrome 1 (1); otospondylomegaepiphyseal dysplasia, autosomal dominant (2); Stickler Syndrome, Type VI (1); Stickler Syndrome, Type IV (1); Stickler Syndrome, Type V (1); Marshall/Stickler Syndrome (1); Stickler Syndrome, Type I, Nonsyndromic Ocular (1)
